Gene list: amphiphysin
Organism: Homo sapiens
Source: Harmonizome dataset GeneRIF Biological Term Annotations
Set type: biological term
Association: gene-biological term associations from literature-supported statements describing functions of genes
Measurement: association by literature curation

Genes (7):
- BIN1 (bridging integrator 1)
- AMPH (amphiphysin)
- DYRK1A (dual specificity tyrosine phosphorylation regulated kinase 1A)
- CLIP1 (CAP-Gly domain containing linker protein 1)
- BIN2 (bridging integrator 2)
- ASAP3 (ArfGAP with SH3 domain, ankyrin repeat and PH domain 3)
- SNX4 (sorting nexin 4)
